# aaa

Organism: Homo sapiens
Source: Harmonizome dataset GeneRIF Biological Term Annotations
Set type: biological term
Association: gene-biological term associations from literature-supported statements describing functions of genes
Measurement: association by literature curation

Genes (55):
- ACE (angiotensin I converting enzyme)
- ACE2 (angiotensin converting enzyme 2)
- AGT (angiotensinogen)
- AGTR1 (angiotensin II receptor type 1)
- ATAD3A (ATPase family AAA domain containing 3A)
- CASP3 (caspase 3)
- CDC6 (cell division cycle 6)
- CHMP4A (charged multivesicular body protein 4A)
- CRHR2 (corticotropin releasing hormone receptor 2)
- CRP (C-reactive protein)
- CTSL (cathepsin L)
- DERL2 (derlin 2)
- DNMT3L (DNA methyltransferase 3 like)
- EGR1 (early growth response 1)
- ERCC2 (ERCC excision repair 2, TFIIH core complex helicase subunit)
- HMOX1 (heme oxygenase 1)
- HPSE (heparanase)
- HSPG2 (heparan sulfate proteoglycan 2)
- IGKC (immunoglobulin kappa constant)
- IL10 (interleukin 10)
- IL17A (interleukin 17A)
- IL6 (interleukin 6)
- KATNA1 (katanin catalytic subunit A1)
- LCN2 (lipocalin 2)
- LPA (lipoprotein(a))
- LTBP4 (latent transforming growth factor beta binding protein 4)
- LTC4S (leukotriene C4 synthase)
- MLLT3 (MLLT3 super elongation complex subunit)
- MMP2 (matrix metallopeptidase 2)
- MMP3 (matrix metallopeptidase 3)
- MMP9 (matrix metallopeptidase 9)
- PEX26 (peroxisomal biogenesis factor 26)
- PLA2G2A (phospholipase A2 group IIA)
- PLA2G7 (phospholipase A2 group VII)
- PLAUR (plasminogen activator, urokinase receptor)
- PPARG (peroxisome proliferator activated receptor gamma)
- PRDX1 (peroxiredoxin 1)
- RHOA (ras homolog family member A)
- RNF213 (ring finger protein 213)
- RUVBL2 (RuvB like AAA ATPase 2)
- SERBP1 (SERPINE1 mRNA binding protein 1)
- SERPINE1 (serpin family E member 1)
- SPAST (spastin)
- SPG7 (SPG7 matrix AAA peptidase subunit, paraplegin)
- TGFB1 (transforming growth factor beta 1)
- TIMP1 (TIMP metallopeptidase inhibitor 1)
- TIMP2 (TIMP metallopeptidase inhibitor 2)
- TNFRSF11B (TNF receptor superfamily member 11b)
- TNFSF12 (TNF superfamily member 12)
- TNXB (tenascin XB)
- UCN2 (urocortin 2)
- VAPB (VAMP associated protein B and C)
- VCAN (versican)
- VCP (valosin containing protein)
- VPS4A (vacuolar protein sorting 4 homolog A)
